Curated Gene Ontology annotations of one organism
Evidence codes: ISS sequence or structural similarity

nucleus (cellular component, GO:0005634)
- vosA (Spore development regulator vosA): located in, ISS

Organism: Bipolaris sorokiniana ND90Pr
